dorsal closure (GO:0007391)
Drosophila melanogaster, FlyEnrichr library GO Biological Process GeneRIF

Set type: genes linked to the term through PubMed papers that mention both

Genes (10):
shg, alpha-Cat, step, dpp, shot, Mbs, scaf, prg, bsk, Egfr
